# adenylate cyclase-inhibiting serotonin receptor signaling pathway

Organism: Rattus norvegicus
Source: Gene Ontology annotations
Aspect: biological process
Evidence codes: IBA biological aspect of ancestor; IEA electronic annotation; IMP mutant phenotype; ISO sequence orthology; ISS sequence or structural similarity

An adenylate cyclase-inhibiting G protein-coupled receptor signaling pathway initiated by serotonin binding to its receptor, and ending with the regulation of a downstream cellular process.

Genes annotated directly (9):
- Gnai1 (G protein subunit alpha i1): involved in, ISO
- Gnao1 (G protein subunit alpha o1): involved in, IBA; ISO
- Htr1a (5-hydroxytryptamine receptor 1A): involved in, IMP PMID:8271204; IBA; ISO
- Htr1b (5-hydroxytryptamine receptor 1B): involved in, ISS; IBA; ISO
- Htr1d (5-hydroxytryptamine receptor 1D): involved in, IBA; ISO
- Htr1f (5-hydroxytryptamine receptor 1F): involved in, IBA; ISO
- Htr4 (5-hydroxytryptamine receptor 4): involved in, IBA
- Htr5a (5-hydroxytryptamine receptor 5A): involved in, ISS; IEA; ISO
- Htr5b (5-hydroxytryptamine (serotonin) receptor 5B): involved in, ISS

Identifier: GO:0007198
Synonyms: serotonin receptor, adenylate cyclase inhibiting pathway
Parent terms: is a adenylate cyclase-inhibiting G protein-coupled receptor signaling pathway; is a G protein-coupled serotonin receptor signaling pathway
